# chorionic trophoblast cell differentiation

Organism: Danio rerio
Source: Gene Ontology annotations
Aspect: biological process
Evidence codes: ISS sequence or structural similarity

The process in which relatively unspecialized cells of the ectoplacental cone acquire specialized structural and/or functional features that characterize chorionic trophoblasts. These cells will migrate towards the spongiotrophoblast layer and give rise to syncytiotrophoblasts of the labyrinthine layer.

Genes annotated directly (2):
- e2f8 (E2F transcription factor 8): involved in, ISS
- e2f7 (E2F transcription factor 7): involved in, ISS

Identifier: GO:0060718
Parent terms: is a cell differentiation; part of chorion development
